increased response to leptin
Mus musculus, Mouse Genome Informatics, Mammalian Phenotype annotations of single-gene genotypes

greater than the expected ability of leptin to modulate energy intake and energy expenditure

Identifier: MP:0014440
Parent terms: is a abnormal response to leptin

Genes whose perturbation gives this phenotype (5):
- Crebbp (CREB binding protein): Crebbp<Gt(U-San)112Imeg>/Crebbp<+> PMID:11818964
- Gal (galanin and GMAP prepropeptide): Gal<tm1Wyn>/Gal<tm1Wyn> PMID:12845222
- Cnr1 (cannabinoid receptor 1): Cnr1<tm1Ojm>/Cnr1<tm1Ojm> PMID:12060781
- Clstn3 (calsyntenin 3): Clstn3<tm1b(EUCOMM)Hmgu>/Clstn3<tm1b(EUCOMM)Hmgu> PMID:32382066
- Socs3 (suppressor of cytokine signaling 3): Socs3<tm1Jni>/Socs3<+> PMID:15220914
